# toll-like receptor signaling pathway

Organism: Sus scrofa
Source: Gene Ontology annotations
Aspect: biological process
Evidence codes: IBA biological aspect of ancestor; IEA electronic annotation

The series of molecular signals initiated by a ligand binding to a toll-like receptor of a target cell. Toll-like receptors directly bind pattern motifs from a variety of microbial sources to initiate an innate immune response.

Genes annotated directly (3):
- TLR9 (toll like receptor 9): involved in, IBA; IEA
- TLR3 (toll like receptor 3): involved in, IBA; IEA
- MAPKAPK2 (MAPK activated protein kinase 2): involved in, IBA; IEA

Genes annotated directly: involved in, IEA (7):
- CHADL (chondroadherin like)
- MAPKAPK3 (MAPK activated protein kinase 3)
- NFKBIZ (NFKB inhibitor zeta)
- PLCG2 (phospholipase C gamma 2)
- RPS6KA3 (ribosomal protein S6 kinase A3)
- TLR4 (toll like receptor 4)
- UNC93B1 (unc-93 homolog B1, TLR signaling regulator)

Genes annotated directly: involved in, IBA (4):
- TLR8 (toll like receptor 8)
- TIFAB (TIFA inhibitor)
- TLR7 (toll like receptor 7)
- LRRC19 (leucine rich repeat containing 19)

Genes annotated directly: involved in, IEA; IBA (5):
TLR6, TLR5, TLR1, TLR2, TLR10

Further genes annotated to more specific terms (13):
HSPD1 TIRAP TICAM1 TICAM2 IRF3 HMGB1 RAB11FIP2 CD274 TNIP3 MYD88 SCIMP PRKCE RELA

Identifier: GO:0002224
Synonyms: TLR signaling pathway; toll-like receptor signalling pathway
Parent terms: is a pattern recognition receptor signaling pathway
Child terms with annotated genes: MyD88-dependent toll-like receptor signaling pathway (6); MyD88-independent toll-like receptor signaling pathway (9); TIRAP-dependent toll-like receptor signaling pathway (1); toll-like receptor TLR1:TLR2 signaling pathway (4); toll-like receptor TLR6:TLR2 signaling pathway (4)
